Organism: Homo sapiens
Source: Enrichr library lncHUB lncRNA Co-Expression
Set type: genes whose expression correlates most with the named gene across public RNA-seq samples
Resource: https://amp.pharm.mssm.edu/lnchub/

Genes (100):
RIPOR2, OR52K2, CLEC12A, LILRB2, MS4A14, ITGAX, LYST, DOCK8, CD300C, ATG16L2, SIRPB1, FCAR, MEFV, NAIP, APAF1, CD300E, ZEB2, RASGRP4, NLRC4, POU2F2, ARRDC5, SAMHD1, VSIR, EVI2B, LILRB3,
PADI4, CR1, FYB1, CCR2, EMB, CD180, CLEC12B, FCN1, MPEG1, PLCB2, NLRP3, DPEP2, ARRB2, AGO4, NFAM1, HK3, GOLGA8M, FAM151B, IRAK3, FMNL1, CD300LF, AOAH, PLEK, NLRP12, LILRA6,
CD33, ITGAL, PIK3R5, SLC26A8, C19orf38, PIK3CG, DOCK2, CYBB, CFP, SIRPD, PTPRE, ADGRE1, GPR141, MS4A6A, PTPRC, SIGLEC9, MS4A4E, NCKAP1L, RXFP2, TMEM71, IL17RA, BIN2, NCF2, RGS18, ITGAM,
TLR8, MNDA, PEAK3, SRGN, LILRA1, CD300LB, P2RY13, MILR1, FGR, GAPT, FGD2, TLR2, ANKRD44, SIRPB2, CACNA2D4, ITGB2, LCP1, C1orf162, MYO1F, RNASE6, TASL, LILRB1, CX3CR1, TMEM170B, SCIMP

Set: LINC02705
